# calcium-dependent self proteolysis

Organism: Danio rerio
Source: Gene Ontology annotations
Aspect: biological process
Evidence codes: ISS sequence or structural similarity

The calcium-dependent hydrolysis of proteins into smaller polypeptides and/or amino acids by cleavage of their own peptide bonds.

Genes annotated directly (1):
- capn3b (calpain 3b): involved in, ISS

Identifier: GO:1990092
Parent terms: is a self proteolysis
